# negative regulation of DNA-templated transcription initiation

Organism: Mus musculus
Source: Gene Ontology annotations
Aspect: biological process
Evidence codes: IEA electronic annotation; IMP mutant phenotype; ISO sequence orthology

Any process that stops, prevents, or reduces the frequency, rate or extent of DNA-templated transcription initiation.

Genes annotated directly (2):
- Morc1 (microrchidia 1): acts upstream of or within, IMP PMID:25503965
- Thra (thyroid hormone receptor alpha): involved in, IEA; ISO

Further genes annotated to more specific terms (7):
Zfp451 Hmgb1 Ctnnbip1 Hey2 Zfp473 Myc Sumo1

Identifier: GO:2000143
Synonyms: negative regulation of DNA-dependent transcription, initiation; negative regulation of DNA-templated transcription, initiation; negative regulation of initiation of DNA-dependent transcription; negative regulation of transcription initiation, DNA-dependent
Parent terms: is a negative regulation of DNA-templated transcription; is a regulation of DNA-templated transcription initiation
Regulates: negatively regulates DNA-templated transcription initiation
Child terms with annotated genes: negative regulation of transcription initiation by RNA polymerase II (8)
